Organism: Xenopus tropicalis
Source: Alliance of Genome Resources disease annotations
Evidence codes: IEA electronic annotation

Associated genes (2):
- dnmt1 (DNA methyltransferase 1): marker via orthology, IEA based on DNMT1 (Hsa)
- dnmt3a (DNA (cytosine-5-)-methyltransferase 3 alpha): marker via orthology, IEA based on DNMT3A (Hsa)

Disease: endometriosis of uterus
A uterine disease that is characterized by the presence of endometrial tissue grows outside of the endometrium, such as into the myometrium.
Identifier: DOID:288
Synonyms: adenomyosis; endometriosis interna; endometriosis of myometrium; myometrium endometriosis; uterine adenomyosis
Parent terms: is a endometriosis; is a uterine disease
